PRCC
Homo sapiens, miEAA, miRTarBase mature

microRNAs (3):
hsa-miR-18a-3p hsa-miR-421 hsa-miR-877-5p
